Phenotype: increased width of head
Species: Xenopus tropicalis
Database: Xenbase phenotype annotations
Description: Increased width of head.
Identifier: XPO:0141829
Synonyms: wider head

Genes whose perturbation gives this phenotype (1):
- thrb (thyroid hormone receptor, beta): TALEN PMID:29126198
